# intestinal hemorrhage

Organism: Mus musculus
Source: Mouse Genome Informatics, Mammalian Phenotype annotations of single-gene genotypes

bleeding into any segment of the small intestine and/or the large intestine

Genes whose perturbation gives this phenotype (8):
- Aqp3 (aquaporin 3): Aqp3<m1Btlr>/Aqp3<m1Btlr>
- Epcam (epithelial cell adhesion molecule): Epcam<tm1Hmd>/Epcam<tm1Hmd> PMID:22819673
- Apc (APC, WNT signaling pathway regulator): Apc<tm1Hsa>/Apc<+> PMID:10783317
- Itgav (integrin alpha V): Itgav<tm1Hyn>/Itgav<tm1Hyn> PMID:9827803
- F2 (coagulation factor II): F2<tm1Sjd>/F2<tm1Sjd> PMID:9636195
- Gt(ROSA)26Sor (gene trap ROSA 26, Philippe Soriano): Gt(ROSA)26Sor<tm1(RNAi:Bmpr2)Dliu>/Gt(ROSA)26Sor<+> PMID:17496203
- Zfp36l2 (zinc finger protein 36, C3H type-like 2): Zfp36l2<tm2Pjb>/Zfp36l2<tm2Pjb> PMID:19633199
- Grhl3 (grainyhead like transcription factor 3): Grhl3<tm1Bogi>/Grhl3<tm1Bogi> PMID:16949565

Further genes annotated to more specific terms (14):
- Slc12a2 (solute carrier family 12, member 2)
- Muc2 (mucin 2)
- Nlrp6 (NLR family, pyrin domain containing 6)
- Cxcr4 (C-X-C motif chemokine receptor 4)
- Runx1t1 (RUNX1 translocation partner 1)
- Map3k8 (mitogen-activated protein kinase kinase kinase 8)
- Myd88 (myeloid differentiation primary response gene 88)
- Muc13 (mucin 13, epithelial transmembrane)
- B3gnt6 (UDP-GlcNAc:betaGal beta-1,3-N-acetylglucosaminyltransferase 6)
- Tlr2 (toll-like receptor 2)
- Ffar2 (free fatty acid receptor 2)
- Vipr1 (vasoactive intestinal peptide receptor 1)
- Il2 (interleukin 2)
- Tlr4 (toll-like receptor 4)

Identifier: MP:0031154
Synonyms: intestinal bleeding; intestinal haemorrhage; intestine haemorrhage; intestine hemorrhage
Parent terms: is a gastrointestinal hemorrhage
Child terms with annotated genes: remittent intestinal hemorrhage (1); small intestine hemorrhage (2); large intestine hemorrhage (12)
